Transcription factor: MIG3 (Mig3p)
Species: Saccharomyces cerevisiae
Database: TFLink, small- and large-scale evidence

Targets (1301):
AAD10, AAD14, AAD15, AAD16, AAD3, AAD4, AAD6, ABM1, ACA1, ACB1, ACC1, ACM1, ACP1, ACS1, ACS2, ADD66, ADE17, ADE5, ADF1, ADH5, ADH6, ADI1, ADO1, ADP1, ADR1,
ADY3, AFR1, AGA1, AGP1, AGP2, AGX1, AHA1, AHC1, AHC2, AI1, AI2, AIF1, AIM17, AIM19, AIM22, AIM25, AIM4, AIM45, AIM46, AIM6, ALD2, ALD3, ALD4, ALD5, ALD6,
ALG11, ALG12, ALG3, ALG6, ALG8, ALG9, ALO1, ALT1, AMA1, AMS1, ANB1, ANS1, AOS1, APE3, APM3, APM4, APT1, AQR1, AQY1, AQY2, ARC35, ARC40, ARE2, ARG1, ARG80,
ARI1, ARK1, ARN1, ARN2, ARO10, ARO2, ARO3, ARO8, ARO9, ARP2, ARP3, ARP9, ASG7, ASI2, ASK10, ASN2, ASP1, ATG15, ATG17, ATG22, ATG23, ATG29, ATG31, ATG36, ATG39,
ATG4, ATG5, ATG8, ATH1, ATO2, ATO3, ATP1, ATP14, ATP2, ATP20, ATR1, ATX1, AVT1, AVT2, AVT4, AVT5, AVT6, AVT7, AXL2, AYR1, BAP2, BAP3, BAS1, BAT2, BDH2,
BEM1, BER1, BET2, BET4, BET5, BGL2, BI3, BIK1, BIO2, BLI1, BMH2, BNA4, BNA6, BNS1, BOL2, BOL3, BOP2, BOP3, BOR1, BPL1, BRF1, BRL1, BSC1, BSC6, BUB1,
BUB3, BUD21, BUD26, BUG1, BUR6, CAB2, CAF130, CAN1, CAR1, CAR2, CAT2, CAT5, CBP3, CCC1, CCC2, CCE1, CCP1, CCS1, CCW22, CDA2, CDC21, CDC24, CDC37, CDC6, CDS1,
CEF1, CGR1, CHO1, CHS1, CHS2, CHZ1, CIN5, CIT2, CKS1, CLA4, CLB1, CLC1, CLD1, CLN1, CMC1, CMD1, CMK1, CMK2, CNS1, COA2, COA3, COQ1, COQ5, COS111, COS12,
COS2, COS8, COS9, COX12, COX17, COX2, COX3, COX5B, COX7, CPA1, CPT1, CRC1, CRF1, CRH1, CRP1, CSE4, CSG2, CSI1, CSI2, CSR2, CTA1, CTK1, CTP1, CTR3, CTS1,
CTT1, CUE1, CUL3, CUP1-1, CUP1-2, CUS2, CWC24, CWH43, CWP1, CYB2, CYC8, CYK3, CYS3, DAD1, DAD4, DAL1, DAN1, DAP1, DAT1, DBP1, DBR1, DCG1, DCS1, DCS2, DDR48,
DED1, DED81, DHH1, DIA1, DIA3, DID2, DIE2, DIP5, DLD2, DLD3, DMA2, DOA1, DOG2, DOS2, DOT5, DPM1, DPP1, DSD1, DSE4, DSF1, DSK2, DSN1, DST1, DTD1, DUG1,
DUG3, DUO1, DUS1, EAF5, EAF6, ECL1, ECM1, ECM2, ECM27, ECM33, ECM38, ECM4, ECO1, EDS1, EEB1, EFG1, EFT1, EGT2, EHD3, EIS1, ELM1, ELO2, ELO3, ELP3, ELP4,
EMC4, EMI1, EMP47, EMP70, ENA5, ENB1, ENT1, ENT2, EOS1, ERD1, ERG1, ERG11, ERG12, ERG20, ERG24, ERG26, ERG28, ERG4, ERP5, ERR1, ERR2, ERS1, EST3, ETT1, EUC1,
FAA2, FAR7, FAS2, FBA1, FBP1, FCF1, FCF2, FCY2, FDC1, FDH1, FDH2, FEN2, FET3, FEX2, FIR1, FIT1, FIT2, FIT3, FKH2, FKS1, FKS3, FLC1, FLC2, FLO1, FLO10,
FLO11, FLO8, FLO9, FLR1, FMC1, FMP16, FMP40, FMP45, FMP48, FMS1, FMT1, FOL3, FRE1, FRE2, FRE4, FRE5, FRE6, FRE8, FRK1, FTR1, FUI1, FUN26, FUN30, FUR4, FUS1,
FYV12, FYV8, FZF1, GAB1, GAC1, GAD1, GAL1, GAL11, GAL2, GAL3, GAL4, GAL7, GAL80, GAP1, GAS1, GAS2, GAS3, GAS4, GAS5, GAT1, GCR1, GCY1, GDB1, GDH2, GEF1,
GEP3, GET4, GEX2, GFD2, GGC1, GID7, GIM4, GIM5, GIP1, GIP3, GIS1, GIS4, GIT1, GLC3, GLC7, GLE1, GLG1, GLR1, GLY1, GND2, GNP1, GPD2, GPH1, GPI10, GPI11,
GPI13, GPI2, GPM2, GPP2, GPT2, GPX2, GRE2, GRH1, GRX2, GRX5, GRX7, GSC2, GSH1, GSP2, GSY1, GSY2, GTT1, GTT2, GUP1, GUP2, GUT1, GUT2, GYP6, GYP7, HAL1,
HAP1, HAP4, HBN1, HBT1, HEF3, HEM14, HEM15, HEM25, HER1, HFI1, HFM1, HIS4, HMRA1, HMRA2, HMS2, HMX1, HNM1, HOL1, HOM3, HOM6, HOP1, HOP2, HOS4, HOT1, HPC2,
HPF1, HSP104, HSP12, HSP26, HSP30, HSP31, HSP32, HSP33, HSP42, HSP78, HSP82, HST2, HST3, HTB2, HUA2, HUB1, HUG1, HUL4, HVG1, HXK1, HXK2, HXT1, HXT13, HXT14, HXT16,
HXT2, HXT3, HXT6, HXT7, HXT8, HXT9, HYM1, IBA57, ICL2, ICT1, IFH1, IGD1, ILV1, ILV3, ILV5, ILV6, IMA1, IMA2, IMA3, IMD4, IME1, IMG1, IMH1, IMP2, IMP2',
INM1, INM2, INO1, INO2, IRA2, IRC13, IRC18, IRC19, IRC4, IRC7, IRR1, ISC10, ISF1, ISM1, ISR1, ITR1, ITT1, IWR1, IXR1, IZH2, IZH4, JEN1, JLP1, JLP2, KAE1,
KAP122, KAP123, KAR1, KAR4, KCC4, KHA1, KIN3, KIN4, KRE1, KRE6, KRS1, KTR1, LAP2, LAS21, LCB1, LCB3, LCL1, LCP5, LDB16, LDB17, LDB18, LEE1, LEO1, LEU4, LGE1,
LIN1, LIP1, LNP1, LOA1, LOC1, LOT6, LRE1, LRP1, LSC1, LSM2, LSM5, LSM7, LSM8, LST7, LTP1, LTV1, LYP1, LYS20, LYS21, MAD2, MAD3, MAE1, MAK32, MAL11, MAL12,
MAL31, MAL32, MAL33, MAS2, MATALPHA2, MBR1, MCH4, MCK1, MCM16, MCM2, MCT1, MDH1, MDH2, MDJ1, MDL2, MDM12, MED11, MEP1, MEP3, MES1, MET14, MET2, MET28, MET30, MET31,
MET32, MET4, MET6, MF(ALPHA)1, MFT1, MGA1, MGR1, MHT1, MIC26, MIC60, MIF2, MIG1, MIG2, MIG3, MIR1, MIX17, MLP2, MMP1, MMT1, MNN4, MNN5, MNN9, MNP1, MNS1, MNT4,
MOH1, MOT3, MPC3, MPD1, MPH2, MPT5, MRH1, MRK1, MRP1, MRP2, MRP21, MRPL19, MRPL4, MRPL49, MRPS18, MRX12, MRX7, MSB2, MSC1, MSC6, MSC7, MSG5, MSK1, MSN1, MSN4,
MSS1, MTC7, MTF2, MTH1, MUD1, MUM3, MUP3, NAG1, NAM2, NAM8, NAR1, NBP1, NBP2, NCA3, NDE1, NDE2, NDL1, NEJ1, NFS1, NGG1, NGL3, NHX1, NKP2, NMD4, NMD5,
NNF1, NNT1, NOP15, NOP19, NOP53, NOP6, NPC2, NPY1, NQM1, NRG1, NRG2, NSG1, NSI1, NSP1, NTG1, NTH1, NTH2, NUF2, NUM1, NUP57, NUR1, OAC1, OAZ1, OCH1, OKP1,
OLE1, OM14, OPT1, OPT2, OPY1, ORC3, OST1, OST3, OSW1, OXA1, PAI3, PAU1, PAU10, PAU11, PAU12, PAU13, PAU14, PAU15, PAU18, PAU2, PAU21, PAU22, PAU24, PAU3, PAU4,
PAU6, PAU8, PAU9, PCC1, PCK1, PCL1, PCL5, PCP1, PDA1, PDB1, PDC5, PDC6, PDR10, PDR11, PDR12, PDR15, PDR5, PEA2, PEP12, PEP4, PEP7, PER1, PER33, PET111, PET20,
PET8, PET9, PEX11, PEX18, PEX19, PFA5, PFK2, PFK27, PFY1, PGA3, PGI1, PGM2, PGU1, PHD1, PHM7, PHO11, PHO12, PHO13, PHO23, PHO3, PHO84, PHO87, PHO89, PHO91, PHS1,
PIC2, PIG2, PIN4, PKH3, PLB2, PLB3, PMA1, PMC1, PMT4, PMT5, PMT7, POL3, POM33, POP4, POP5, POP6, POP8, POT1, POX1, PPQ1, PRB1, PRC1, PRE10, PRM1, PRM3,
PRM4, PRM5, PRM7, PRO1, PRO3, PRP21, PRP40, PRP42, PRP9, PRX1, PRY1, PRY2, PSD1, PSO2, PST1, PST2, PTC1, PTK1, PTM1, PTR2, PUF4, PUN1, PUS2, PUS6, PUT1,
PYK2, QCR10, QCR6, QCR8, QCR9, QDR3, QNS1, RAD16, RAD2, RAD4, RAD50, RAD51, RAD55, RAD9, RAP1, RCN2, RCR1, RDL2, REC102, REC104, RED1, RET2, REV1, RFA2, RFA3,
RFM1, RGI1, RGM1, RHB1, RHO5, RIB3, RIM21, RIM4, RIO1, RLI1, RMA1, RME1, RNA14, RNH70, RNR1, RNR3, ROG3, ROT2, ROX3, RPA14, RPB4, RPB7, RPC17, RPC34, RPC53,
RPE1, RPH1, RPL11B, RPL14B, RPL24A, RPL24B, RPL25, RPL27B, RPL28, RPL29, RPL30, RPL31A, RPL31B, RPL32, RPL33B, RPL34B, RPL35A, RPL37A, RPL37B, RPL38, RPL39, RPL42A, RPL42B, RPL9A, RPL9B,
RPN10, RPN13, RPN5, RPN8, RPN9, RPO41, RPP2B, RPR2, RPS17A, RPS1B, RPS23A, RPS23B, RPS28A, RPS28B, RPS30A, RPS30B, RPS4B, RPS6A, RPS6B, RPS7A, RPS8A, RPS9A, RRG1, RRN7, RRN9,
RRT1, RRT5, RRT8, RSB1, RSM18, RSM26, RSN1, RSP5, RTA1, RTN2, RTS3, RUD3, RVS161, RXT2, SAC6, SAH1, SAM1, SAS4, SBH1, SBP1, SCM3, SCP1, SCS3, SCS7, SCW10,
SCW11, SDC1, SDH1, SDH3, SDL1, SDP1, SEC14, SEC16, SEC17, SEC66, SEC9, SEM1, SET4, SET5, SFC1, SFK1, SFT1, SGE1, SGF73, SHC1, SHG1, SHH4, SHM2, SHR5, SIC1,
SIL1, SIM1, SIP18, SIR2, SIR3, SIR4, SIS1, SIS2, SIT1, SLF1, SLM1, SLY1, SMC3, SMC5, SMD2, SMF1, SMF2, SMK1, SMP3, SNA3, SNF3, SNF7, SNG1, SNL1, SNM1,
SNO2, SNO4, SNQ2, SNT1, SNU23, SNX3, SNX41, SNZ1, SOD1, SOD2, SOH1, SOL3, SOR1, SOR2, SPA2, SPE1, SPG4, SPI1, SPL2, SPO11, SPO12, SPO20, SPO73, SPP382, SPP41,
SPR1, SPS100, SPS22, SPT10, SQS1, SRT1, SRX1, SSA1, SSA2, SSA4, SSB1, SSB2, SSH1, SSP1, SSP2, STB1, STB2, STB6, STD1, STE18, STE2, STE20, STI1, STL1, STP3,
STP4, STR3, STT3, SUB1, SUE1, SUI1, SUL1, SUN4, SUR1, SUR2, SUR7, SVS1, SWC4, SWD1, SWH1, SWI1, SWM2, SYF2, SYG1, SYM1, TAF10, TAF8, TAT2, TBF1, TDA6,
TDA7, TDH2, TEN1, TES1, TEX1, TFB1, TFG2, TFS1, THI11, THI12, THI13, THI2, THI21, THI4, THI5, THI7, THI73, THI74, THO1, TIM12, TIM18, TIM21, TIM23, TIP1, TIP20,
TIP41, TIR2, TIS11, TKL1, TKL2, TLG2, TMA10, TMA16, TMA7, TMN2, TMS1, TNA1, TOA1, TOD6, TOK1, TOM20, TOM40, TOM6, TOS1, TOS4, TOS6, TPD3, TPN1, TPO2, TPO3,
TPO4, TPO5, TRM9, TRP5, TRR1, TRX1, TRX2, TSA1, TSA2, TSC10, TSC13, TSL1, TUB2, TUF1, TVP23, TY1A-ER1, TY1A-LR2, TY1A-ML2, TY1A-MR1, TY1B-BL, TY1B-DR1, TY1B-DR4, TY1B-DR5, TY1B-DR6, TY1B-ER1,
TY1B-GR2, TY1B-LR2, TY1B-ML2, TY1B-MR1, TY1B-MR2, TY1B-NL1, TY1B-NL2, TY1B-OR, TY1B-PL, TY2A-DR3, TY2A-F, TY2A-OR2, TY2B-C, TY2B-DR1, TY2B-DR2, TY2B-DR3, TY2B-F, TY2B-GR2, TY2B-LR1, TY2B-OR1, TY2B-OR2, TY3A-G, TY3B-G, TY4A-H, TY4B-J,
TYE7, UBC1, UBC11, UBC4, UBC5, UBC8, UBP14, UBP3, UBX6, UFE1, UGA1, UGA2, UGA3, UGA4, UGX2, UIP5, ULS1, UME1, UME6, URA8, URM1, USE1, USV1, UTP11, UTP30,
UTR1, VAM3, VBA1, VBA4, VCX1, VHR2, VHS1, VHT1, VMA1, VMA10, VMA22, VMR1, VNX1, VPH2, VPS20, VPS41, VPS62, VPS68, VPS69, VPS73, VPS9, VTS1, WSC4, WTM1, WTM2,
XBP1, XKS1, XPT1, XYL2, YAF9, YAP1, YAP3, YAT1, YCF1, YCK1, YDJ1, YEF1, YEF3, YEH1, YEL1, YFH7, YFT2, YGP1, YHI9, YIA6, YIG1, YKE2, YKE4, YMC1, YNK1,
YOP1, YOX1, YPC1, YPD1, YPK2, YPK9, YPQ1, YPS1, YPS3, YPS5, YPS6, YPT53, YRB1, YRB2, YRF1-2, YRF1-3, YRO2, YSF3, YSW1, YVH1, ZDS1, ZIM17, ZIP2, ZRT2, ZRT3,
ZWF1
